Organism: Homo sapiens
Source: Harmonizome dataset HPO Gene-Disease Associations
Set type: phenotype
Association: gene-phenotype associations by mapping disease genes to disease phenotypes
Measurement: association by data aggregation

Genes (688):
A2ML1 AAAS AASS ABCA12 ABCB11 ABCB6 ACAN ACP5 ACTB ACTG1 ADAMTS10 ADAMTS17 ADAMTS2 ADAMTSL2 ADNP AGA AGL AGPS AKT1 ALDH18A1 ALDH3A2 ALDOA ALMS1 ALOX12B ALOXE3
ALPL AMER1 ANK1 ANKRD11 ANTXR1 ANTXR2 AP4B1 AP4E1 AP4S1 AQP2 ARID1A ARID1B ARL6 ARSB ARSL ARX ASAH1 ASCL1 ASL ASPM ASXL1 ATM ATP6V0A2 ATP7A ATP8A2
ATP8B1 ATPAF2 ATR ATRIP ATRX AVPR2 B3GALT6 B3GAT3 B3GLCT B4GALT7 BANF1 BAZ1B BBIP1 BBS1 BBS10 BBS12 BBS2 BBS4 BBS5 BBS7 BBS9 BCOR BCR BDNF BLM
BMP1 BMP15 BMP2 BMP4 BMPER BMPR1B BPNT2 BRAF BRCA2 BRIP1 BTK BUB1 BUB1B BUB3 CA2 CA8 CANT1 CASK CASP8 CASR CAV1 CCDC22 CCDC8 CCN6 CCNQ
CD96 CDC6 CDH3 CDIN1 CDSN CDT1 CEP152 CEP164 CEP290 CEP57 CEP63 CERS3 CHD7 CHL1 CHRNA7 CHRNG CHST3 CLCN5 CLCN7 CLIP2 CLMP CLPP CNTN4 COG1 COL10A1
COL11A1 COL11A2 COL1A1 COL1A2 COL27A1 COL2A1 COL3A1 COL5A1 COL5A2 COL6A2 COL9A1 COL9A2 COL9A3 COMP COX7B CPAP CRBN CREBBP CRKL CRTAP CTC1 CTCF CTDP1 CTNND2 CTNS
CTSA CTSK CUL4B CUL7 CYP11B1 CYP19A1 CYP4F22 DDHD2 DDR2 DHCR24 DHCR7 DKC1 DLL3 DLX5 DNA2 DNMT3B DPP6 DUOX2 DUOXA2 DYM DYNC2H1 DYNC2I1 DYNC2I2 EBP ECE1
EDN3 EDNRB EFNB1 EFTUD2 EHHADH EIF2AK3 EIF4A3 ELN EMG1 ENPP1 EPG5 EPHX1 ERCC1 ERCC2 ERCC3 ERCC4 ERCC5 ERCC6 ESCO2 EVC EVC2 EXT1 EXT2 EYA1 FAM111A
FAM20C FANCA FANCB FANCC FANCD2 FANCE FANCF FANCG FANCI FANCL FANCM FBN1 FERMT1 FGD1 FGF23 FGFR1 FGFR2 FGFR3 FIG4 FKBP10 FLII FLNA FLNB FMR1 FOXE1
FSHR FUCA1 G6PC1 GABRD GALNS GATA1 GATA4 GBA1 GCM2 GDF5 GDNF GH1 GHR GHRHR GHSR GJB2 GJB3 GJB4 GJB6 GK GLA GLB1 GLE1 GLI2 GLI3
GMPPA GNAS GNPAT GNPTAB GNPTG GORAB GPC6 GPD1 GPX4 GRIA3 GRM1 GSC GTF2H5 GTF2I GTF2IRD1 GUSB HARS2 HBA1 HBA2 HCCS HCFC1 HDAC4 HDAC6 HDAC8 HES7
HESX1 HHAT HMGA2 HMGB3 HNF1B HOXD13 HPRT1 HRAS HSD11B2 HSD17B4 HSPG2 HYAL1 IDH1 IDH2 IDS IDUA IFITM5 IFT122 IFT140 IFT172 IFT27 IFT43 IFT80 IGBP1 IGF1
IGF1R IHH IKBKG INPPL1 INSR INVS IQCB1 IYD JAGN1 KANSL1 KAT6B KCNAB2 KCNJ1 KCNJ10 KDM5C KDM6A KIF11 KIF1A KIF22 KIFBP KLF1 KLLN KMT2A KMT2D KRAS
L1CAM LAMTOR2 LARGE1 LARS2 LBR LEMD3 LFNG LHX1 LHX3 LHX4 LIFR LIG4 LIMK1 LIPN LMBR1 LMNA LMX1B LRP5 LTBP2 LTBP3 LZTFL1 MAGEL2 MAP2K1 MAP2K2 MAPK1
MATN3 MBD5 MBTPS2 MCPH1 MECP2 MED12 MEIS2 MESP2 MGAT2 MGP MIR17HG MKKS MKS1 MLYCD MMP13 MMP14 MMP2 MMP9 MPL MPST MPV17 MT-ATP8 MT-CO1 MT-CO2 MT-CO3
MT-ND1 MT-ND4 MT-ND5 MT-ND6 MT-TF MT-TH MT-TK MT-TL1 MT-TP MT-TQ MT-TS1 MT-TS2 MT-TW MTFMT MVK MYH3 MYH8 NAA10 NBN NDE1 NDN NEU1 NF1 NHP2 NIN
NIPAL4 NIPBL NKX2-1 NKX2-5 NKX3-2 NLRP3 NOG NOP10 NOTCH2 NPHP1 NPHP3 NPHP4 NPR2 NR4A2 NR5A1 NRAS NRTN NSD1 NSDHL NSUN2 OBSL1 OCRL OFD1 OGDH ORC1
ORC4 ORC6 OTX2 P3H1 PALB2 PAPSS2 PAX1 PAX6 PAX8 PCCA PCCB PCNT PCYT1A PDE11A PDE4D PDE8B PEX1 PEX10 PEX11B PEX12 PEX13 PEX14 PEX16 PEX19 PEX2
PEX26 PEX3 PEX5 PEX6 PEX7 PGM1 PHC1 PHEX PHF6 PHKB PHOX2B PIEZO2 PIK3CA PIK3R1 PLEC PLOD2 PLP1 PNPLA1 PNPLA2 PNPLA6 POC1A POLE PORCN POU1F1 PPIB
PQBP1 PRDM16 PRKAR1A PROKR2 PROP1 PSMB8 PSMC3IP PTDSS1 PTEN PTH1R PTHLH PTPN11 PTPN22 PUF60 PYCR1 PYGL RAB18 RAB23 RAB33B RAB3GAP1 RAB3GAP2 RAB40AL RAD21 RAD50 RAD51C
RAF1 RAI1 RB1 RBBP8 RBM8A RECQL4 RET RFC2 RIN2 RIT1 RMRP RNF168 RNF216 RNU4ATAC ROGDI ROR2 RPL11 RPL15 RPL26 RPL35A RPL5 RPS10 RPS17 RPS19 RPS24
RPS26 RPS29 RPS6KA3 RPS7 RRM2B RSPH4A RSPH9 RTEL1 RTTN RUNX2 SALL1 SALL4 SATB2 SBDS SCN4A SDCCAG8 SDHA SDHAF1 SDHB SDHC SDHD SEC23A SELENON SEMA3E SEMA5A
SEPTIN9 SERPINH1 SF3B4 SHH SHOC2 SHOX SHROOM4 SIL1 SIM1 SIX6 SKI SKIC3 SLC12A1 SLC19A2 SLC26A2 SLC26A4 SLC29A3 SLC34A1 SLC34A3 SLC35C1 SLC35D1 SLC37A4 SLC39A13 SLC39A4 SLC5A5
SLC6A19 SLC6A8 SLC7A7 SLCO5A1 SLX4 SMAD4 SMARCA2 SMARCA4 SMARCAL1 SMARCB1 SMARCE1 SMC1A SMC3 SMPD1 SMS SNAP29 SNRPN SOS1 SOST SOX11 SOX2 SOX3 SOX9 SP7 SPART
SPINK5 SRCAP STAC3 STAMBP STAT3 STAT5B STIM1 STRA6 STS STUB1 SUCLA2 SULF1 SUMF1 TBC1D20 TBCE TBL2 TBX1 TBX15 TBX2 TBX22 TBX3 TBX4 TBX6 TCTN3 TECPR2
TERC TERT TFAP2A TG TGFB3 TGM1 TINF2 TMCO1 TMEM165 TNFRSF11B TNNI2 TNNT3 TP63 TPM2 TPO TRAPPC11 TRAPPC2 TRH TRIM32 TRIM37 TRIP11 TRMT10A TRPS1 TRPV4 TSHR
TTC21B TTC8 TTI2 TUBB4A TUBGCP6 TWIST1 UBE3B UBR1 UROC1 UROS USB1 USP9X VDR VLDLR VPS13A VPS13B VPS53 WASHC4 WASHC5 WDPCP WDR19 WDR35 WDR81 WNT1 WNT5A
WNT7A WRAP53 WRN WT1 XYLT1 ZBTB16 ZBTB18 ZBTB20 ZBTB24 ZC4H2 ZEB2 ZMPSTE24 ZNF592

Gene set: short stature
A height below that which is expected according to age and gender norms. Although there is no universally accepted definition of short stature, many refer to short stature as height more than 2 standard deviations below the mean for age and gender (or below the 3rd percentile for age and gender dependent norms). (Human Phenotype Ontology, HP_0004322)
Link: http://compbio.charite.de/hpoweb/showterm?id=HP:0004322
